Organism: Homo sapiens
Source: ChEA3 tissue library, heart
Content: genes co-expressed with the factor in samples of this tissue

Co-expressed genes (300):
LANCL1, LRPPRC, RBAK, THAP12, PJA2, WDR48, ZNF12, MTNAP1, LRRC40, CCNT2, GUF1, SPIN1, RCBTB1, KIAA1143, TOP2B, TADA1, TAF9B, EPC2, PHF10, CGGBP1, CASD1, ZFR, SAXO6, KCTD3, ZNF33A,
WASL, PPP4R3A, MOB1B, ATL2, UFL1, SIKE1, IREB2, ABI2, SEC24B, LZIC, VPS54, ELMOD2, MARCHF6, SEPSECS, MAPK8, PRP4K, RBM27, SEPTIN10, ZDHHC17, SF3B1, DZIP3, NUDT21, MAP3K7, DCLRE1A, KMT5B,
PURB, NBN, ERMP1, NHLRC3, IPO7, ZNF664, HSDL1, ZNF501, FMR1, KBTBD2, CEP57, CDC23, ZNF770, ZKSCAN8, RAD21, MAP2K4, ZNF84, EPM2AIP1, ZFP62, ZC2HC1A, SLC25A40, FOXJ3, NADK2, IFT88, ANKMY2,
EFCAB7, BBS10, POLG2, UBTD2, RNF38, CPNE3, WDR35, ZRANB2, ZNF449, ZNF606, TOMM70, THNSL1, POLR2B, ZBTB33, IARS2, PDIK1L, U2SURP, TRMT11, ZBTB6, SLC25A36, CAPN7, C9orf72, PRMT3, VPS36, EIF2A,
KLHL23, ERI2, CFAP418, SLK, TIA1, ZNF507, SMAD5, ZSCAN26, WDR5B, ATF2, FAM8A1, CUL2, ARMC1, NAPEPLD, MANEA, QRSL1, CCDC121, ICE2, MBTD1, SUDS3, OSBPL9, ZMYM5, ZFYVE16, ZBTB34, TRMT13,
ATE1, RAVER2, RYK, TTC14, KLHL15, ATF7IP, COX15, CNOT6, ZBED8L, VPS35, OGA, TMEM106B, CMTR2, BMPR1A, PKN2, ARHGAP12, ARL14EP, NR2C2, RRP15, ZSCAN9, RNF19A, MEF2A, AGO4, MBLAC2, XPO7,
PRPF39, IPO8, ZNF432, VEZF1, ZNF776, OGT, MATR3, SNRNP48, PIK3R4, ICE1, USP1, FAN1, EXOC5, IKZF5, TPP2, GCFC2, WDSUB1, UBR7, FANCL, ULK2, PPP1CC, OXR1, AEBP2, RRAGB, ZNF542P,
NR2C1, SLC18B1, ZNF266, MAP10, ELF2, SACM1L, TRPC1, TIGD7, CPSF6, ZNF146, ABRAXAS2, DYNLT2, GNPDA2, TXNDC16, AP5M1, CLPX, YOD1, SMC5, ANKRD46, COG3, DDHD2, TNKS, POLR2M, PPWD1, PANK3,
NUP58, N4BP1, BRCC3, ARL6, PALS1, TARBP1, ZNF594, SMIM13, RIMOC1, AASDH, DESI2, ETAA1, DCTN4, GPBP1, RPAP3, ANGEL2, PPP2R5C, ABHD13, NAPB, YIPF6, ANP32E, NEK1, APPL1, INTS2, YTHDC1,
RBM26, RALGPS2, STYX, ZNF510, PMS1, RP11-835E18.4, DEK, MYSM1, ITCH, ZNF518B, FIGNL1, PAN3, PNISR, OTUD4, ARL5B, KBTBD7, ARMC8, LNX2, NKAPD1, ZNF138, ZSCAN12, ADAM22, TMED8, ZNF644, FAM199X,
TEAD1, AGL, ASNSD1, CEP162, TSEN15, RMI1, STAG1, PRORP, AP3M2, FASTKD3, POLR3F, TMEM170B, MLH3, SETDB2, MED23, GOPC, MATCAP2, DDX50, YME1L1, SCAF11, ZCCHC4, STX7, MAP4K3, KTN1, RCOR1,
NCBP1, EIF4G2, KLF12, STT3B, XPO1, ZNF318, IBTK, SWT1, MTRF1, RIC8B, RCOR3, GPRASP2, C2orf68, MPHOSPH9, VEZT, LRRCC1, DDX17, ATAD1, PTBP2, SPATA7, MSANTD4, GOLIM4, RSBN1, TRUB1, POGK

Transcription factor: ZBTB26 (zinc finger and BTB domain containing 26)
